GO term: antiporter activity
Species: Candida tropicalis MYA-3404
Database: Gene Ontology annotations
Description: Enables the active transport of a solute across a membrane by a mechanism whereby two or more species are transported in opposite directions in a tightly coupled process not directly linked to a form of energy other than chemiosmotic energy. The reaction is: solute A(out) + solute B(in) = solute A(in) + solute B(out).
Identifier: GO:0015297
Synonyms: countertransporter activity; exchange transporter activity; solute:solute antiporter activity
Parent terms: is a secondary active transmembrane transporter activity
Child terms with annotated genes: solute:inorganic anion antiporter activity (1); metal cation:monoatomic cation antiporter activity (3)
Aspect: molecular function
Evidence codes: IEA electronic annotation

Genes annotated directly: enables, IEA (4):
CTRG_01143, CTRG_05148, CTRG_04387, CTRG_05781

Further genes annotated to more specific terms (4):
- VCX1 (Vcx1p)
- CNH1 (Cnh1p)
- CTRG_04037 (uncharacterized protein)
- NHX1 (bifunctional K:H/Na:H antiporter)
